# PF-00911705

Organism: Homo sapiens
Source: Probes & Drugs

Targets (4):
- GABRA1 (gamma-aminobutyric acid type A receptor subunit alpha1): biochemical pActivity 5.83
- PTK2 (protein tyrosine kinase 2): biochemical pActivity 6.14
- PTK2B (protein tyrosine kinase 2 beta): biochemical pActivity 6.14
- TMEM97 (transmembrane protein 97): biochemical pActivity 5.67
